Organism: Mus musculus
Source: miEAA, GO Annotations indirect mature

microRNAs (2):
mmu-miR-149-5p, mmu-miR-324-3p

microRNA set: protein insertion into mitochondrial outer membrane (GO:0045040)
